pericarditis
Homo sapiens, Alliance of Genome Resources disease annotations

A pericardium disease that is characterized by an inflammation of the pericardium and has symptom chest pain.

Identifier: DOID:1787
Synonyms: pleuropericarditis
Parent terms: is a pericardium disease
Evidence codes: IAGP association of genotype and phenotype

Associated genes (1):
- PRG4 (proteoglycan 4): implicated, IAGP PMID:16429407
